Cell type: T follicular helper(Tfh) cell, Intestine, Colorectal Cancer
Species: Homo sapiens
Database: CellMarker 2.0
Cell Ontology: CL:0002038
Papers: Multiplexed single-cell analysis reveals prognostic and nonprognostic T cell types in human colorectal cancer. JCI insight 2022 (PMID 35192548)
Tissue: Intestine
Condition: Colorectal Cancer

Marker genes (3):
- BCL6 (BCL6 transcription repressor): experiment (PMID 35192548)
- CXCR5 (C-X-C motif chemokine receptor 5): experiment (PMID 35192548)
- IL21 (interleukin 21): experiment (PMID 35192548)
